# Camptodactyly of finger

Organism: Homo sapiens
Source: Human Phenotype Ontology gene annotations

The distal interphalangeal joint and/or the proximal interphalangeal joint of the fingers cannot be extended to 180 degrees by either active or passive extension.

Genes with this phenotype in their diseases (187):
- ACTG2: Familial visceral myopathy (ORPHA:2604, occasional)
- ADAMTS3 (ADAM metallopeptidase with thrombospondin type 1 motif 3): Hennekam syndrome (ORPHA:2136, occasional)
- ADAMTSL2: geleophysic dysplasia 1 (OMIM:231050)
- ALX1: Frontonasal dysplasia-severe microphthalmia-severe facial clefting syndrome (ORPHA:306542, frequent)
- ALX3: Frontorhiny (ORPHA:391474, frequent)
- ANTXR2: Infantile systemic hyalinosis (ORPHA:2176, very frequent)
- ARID1B: 6q25.2q25.3 microdeletion syndrome (ORPHA:251056, occasional)
- BCL11A: 2p15p16.1 microdeletion syndrome (ORPHA:261349, frequent)
- BCOR: Microphthalmia, Lenz type (ORPHA:568, frequent)
- BCR: Distal 22q11.2 microdeletion syndrome (ORPHA:261330, occasional)
- CANT1: Desbuquois syndrome (ORPHA:1425, very frequent)
- CASZ1: 1p36 deletion syndrome (ORPHA:1606, very frequent)
- CCBE1: Hennekam syndrome (ORPHA:2136, occasional)
- CCDC22: Ritscher-Schinzel syndrome 2 (OMIM:300963, 2/2)
- CCN6: progressive pseudorheumatoid arthropathy of childhood (OMIM:208230)
- CDC45 (cell division cycle 45): Ear-patella-short stature syndrome (ORPHA:2554, frequent)
- CDC6 (cell division cycle 6): Ear-patella-short stature syndrome (ORPHA:2554, frequent)
- CDT1: Ear-patella-short stature syndrome (ORPHA:2554, frequent)
- CHRNG: Autosomal recessive multiple pterygium syndrome (ORPHA:2990, frequent)
- CHST3: spondyloepiphyseal dysplasia with congenital joint dislocations (OMIM:143095)
- CLCF1: Crisponi syndrome (ORPHA:1545, very frequent)
- COG5: COG5-CDG (ORPHA:263487, occasional)
- COL11A1: Fibrochondrogenesis (ORPHA:2021, occasional)
- COL11A2: Fibrochondrogenesis (ORPHA:2021, occasional)
- COL12A1: Bethlem muscular dystrophy (ORPHA:610, frequent)
- COL17A1: junctional epidermolysis bullosa, non-Herlitz type (OMIM:226650)
- COL6A1: Bethlem muscular dystrophy (ORPHA:610, frequent); Bethlem myopathy 1A (OMIM:158810)
- COL6A2: Bethlem muscular dystrophy (ORPHA:610, frequent)
- COL6A3: Bethlem muscular dystrophy (ORPHA:610, frequent)
- CRKL: Distal 22q11.2 microdeletion syndrome (ORPHA:261330, occasional)
- CRLF1: Crisponi syndrome (ORPHA:1545, very frequent)
- CSGALNACT1: Desbuquois syndrome (ORPHA:1425, very frequent)
- CUL4B: X-linked intellectual disability, Cabezas type (ORPHA:85293, occasional)
- DHODH: Postaxial acrofacial dysostosis (ORPHA:246, frequent)
- DLL3 (delta like canonical Notch ligand 3): Autosomal recessive spondylocostal dysostosis (ORPHA:2311, occasional)
- DOK7 (docking protein 7): Fetal akinesia deformation sequence (ORPHA:994, very frequent)
- DST: congenital myopathy 29 (OMIM:621510, 1/1)
- DVL1: Autosomal dominant Robinow syndrome (ORPHA:3107, occasional)
- DVL3: Autosomal dominant Robinow syndrome (ORPHA:3107, occasional)
- EFNB1: Craniofrontonasal dysplasia (ORPHA:1520, frequent)
- EMG1: Bowen-Conradi syndrome (ORPHA:1270, frequent)
- ERCC1: cerebrooculofacioskeletal syndrome 4 (OMIM:610758, 1/1); COFS syndrome (ORPHA:1466, very frequent)
- ERCC2: cerebrooculofacioskeletal syndrome 2 (OMIM:610756, 1/1); COFS syndrome (ORPHA:1466, very frequent)
- ERCC5: COFS syndrome (ORPHA:1466, very frequent)
- ERCC6: COFS syndrome (ORPHA:1466, very frequent)
- EZH2: Weaver syndrome (ORPHA:3447, frequent)
- FAT4: Hennekam syndrome (ORPHA:2136, occasional)
- FBN1: Shprintzen-Goldberg syndrome (ORPHA:2462, frequent)
- FBN2: congenital contractural arachnodactyly (OMIM:121050, 10/14); Congenital contractural arachnodactyly (ORPHA:115, very frequent)
- FBXO22: Tayoun-Maawali syndrome (OMIM:621184, 3/15)
- FEM1B: neurodevelopmental disorder with behavioral, ear, and skeletal abnormalities (OMIM:621263, 1/1)
- FERMT1: Kindler epidermolysis bullosa (ORPHA:2908, frequent)
- FGD1: Aarskog-Scott syndrome (ORPHA:915, very frequent)
- FGFR1: osteoglophonic dysplasia (OMIM:166250, 1/5)
- FGFR3: Camptodactyly-tall stature-scoliosis-hearing loss syndrome (ORPHA:85164, very frequent)
- FKTN: Congenital muscular dystrophy, Fukuyama type (ORPHA:272, frequent)
- FLNA (filamin A): terminal osseous dysplasia-pigmentary defects syndrome (OMIM:300244); Otopalatodigital syndrome type 2 (ORPHA:90652, frequent); Frontometaphyseal dysplasia (ORPHA:1826, frequent); 1 more
- FZD2: Autosomal dominant Robinow syndrome (ORPHA:3107, occasional)
- GABRD: 1p36 deletion syndrome (ORPHA:1606, very frequent)
- GDF5 (growth differentiation factor 5): Proximal symphalangism (ORPHA:3250, very frequent)
- GJA1: Oculodentodigital dysplasia (ORPHA:2710, frequent); Syndactyly type 3 (ORPHA:93404, frequent)
- GLDN: Fetal akinesia deformation sequence (ORPHA:994, very frequent)
- GMNN: Ear-patella-short stature syndrome (ORPHA:2554, frequent)
- GON7: Galloway-Mowat syndrome (ORPHA:2065, occasional)
- GPC3: Simpson-Golabi-Behmel syndrome (ORPHA:373, frequent)
- GPC4: Simpson-Golabi-Behmel syndrome (ORPHA:373, frequent)
- GPKOW: Lethal intrauterine growth restriction-cortical malformation-congenital contractures syndrome (ORPHA:2570, frequent)
- GTPBP2: Jaberi-Elahi syndrome (OMIM:617988, 3/3)
- H4C9: Tessadori-Van Haaften neurodevelopmental syndrome 4 (OMIM:619951, 1/3)
- HES7: Autosomal recessive spondylocostal dysostosis (ORPHA:2311, occasional)
- HINT1: Autosomal recessive axonal neuropathy with neuromyotonia (ORPHA:324442, very rare)
- HOXD13: syndactyly type 5 (OMIM:186300, 10/13); Syndactyly type 5 (ORPHA:93406, frequent)
- HSPG2: 1p36 deletion syndrome (ORPHA:1606, very frequent)
- IDUA: Hurler-Scheie syndrome (OMIM:607015, 1/1); Hurler syndrome (ORPHA:93473, frequent)
- IGHMBP2: autosomal recessive distal spinal muscular atrophy 1 (OMIM:604320)
- IPO8 (importin 8): Loeys-Dietz syndrome (ORPHA:60030, frequent)
- KAT6B: Blepharophimosis-intellectual disability syndrome, SBBYS type (ORPHA:3047, frequent)
- KCNAB2: 1p36 deletion syndrome (ORPHA:1606, very frequent)
- KDM5C (lysine demethylase 5C): KDM5C-related syndromic X-linked intellectual disability (ORPHA:85279, occasional)
- KIF21A: Fetal akinesia deformation sequence (ORPHA:994, very frequent)
- L1CAM: MASA syndrome (ORPHA:2466, frequent)
- LAGE3: Galloway-Mowat syndrome (ORPHA:2065, occasional)
- LAMB3: junctional epidermolysis bullosa, non-Herlitz type (OMIM:226650)
- LFNG: Autosomal recessive spondylocostal dysostosis (ORPHA:2311, occasional)
- LIFR: Stüve-Wiedemann syndrome (ORPHA:3206, very frequent)
- LMBR1: Syndactyly type 4 (ORPHA:93405, very frequent)
- LMNA: Restrictive dermopathy (ORPHA:1662, occasional)
- LUZP1: 1p36 deletion syndrome (ORPHA:1606, very frequent)
- MAFB: Multicentric carpo-tarsal osteolysis with or without nephropathy (ORPHA:2774, frequent)
- MAGEL2: Fetal akinesia deformation sequence (ORPHA:994, very frequent)
- MAP3K7: Frontometaphyseal dysplasia (ORPHA:1826, frequent)
- MAPK1: Distal 22q11.2 microdeletion syndrome (ORPHA:261330, occasional)
- MBTPS2: Ichthyosis follicularis-alopecia-photophobia syndrome (ORPHA:2273, occasional)
- MED12 (mediator complex subunit 12): Lujan-Fryns syndrome (ORPHA:776, occasional)
- MEGF10: MEGF10-related myopathy (OMIM:614399)
- MEGF8: Carpenter syndrome (ORPHA:65759, occasional)
- MESP2: Autosomal recessive spondylocostal dysostosis (ORPHA:2311, occasional)
- MKS1: Meckel syndrome, type 1 (OMIM:249000, 1/1)
- MMP23B: 1p36 deletion syndrome (ORPHA:1606, very frequent)
- MUSK: fetal akinesia deformation sequence 1 (OMIM:208150); Fetal akinesia deformation sequence (ORPHA:994, very frequent)
- MYBPC1: Distal arthrogryposis type 1 (ORPHA:1146, frequent)
- MYH3: Freeman-Sheldon syndrome (ORPHA:2053, very frequent); Distal arthrogryposis type 1 (ORPHA:1146, frequent); Autosomal recessive multiple pterygium syndrome (ORPHA:2990, frequent)
- MYL11: arthrogryposis, distal, type 1C (OMIM:619110, 14/15)
- MYOD1: Fetal akinesia deformation sequence (ORPHA:994, very frequent)
- NAA10: Microphthalmia, Lenz type (ORPHA:568, frequent)
- NALCN: Freeman-Sheldon syndrome (ORPHA:2053, very frequent); Distal arthrogryposis type 1 (ORPHA:1146, frequent)
- NLRP3: Muckle-Wells syndrome (ORPHA:575, occasional)
- NOD2: Blau syndrome (OMIM:186580, 17/20); Blau syndrome (ORPHA:90340, frequent)
- NOG: Proximal symphalangism (ORPHA:3250, very frequent)
- NR4A2: Developmental delay-language impairment-dopa responsive dystonia-parkinsonism syndrome due to 2q24 microdeletion (ORPHA:1617, very frequent)
- NSD1: Weaver syndrome (ORPHA:3447, frequent)
- NUP107: Galloway-Mowat syndrome (ORPHA:2065, occasional)
- NUP133: Galloway-Mowat syndrome (ORPHA:2065, occasional)
- NUP88: Fetal akinesia deformation sequence (ORPHA:994, very frequent)
- NXN: Autosomal recessive Robinow syndrome (ORPHA:1507, occasional)
- OCRL: oculocerebrorenal syndrome (OMIM:309000)
- ORC1: Ear-patella-short stature syndrome (ORPHA:2554, frequent)
- ORC4 (origin recognition complex subunit 4): Ear-patella-short stature syndrome (ORPHA:2554, frequent)
- ORC6 (origin recognition complex subunit 6): Ear-patella-short stature syndrome (ORPHA:2554, frequent)
- OSGEP: Galloway-Mowat syndrome (ORPHA:2065, occasional)
- PAX3: Craniofacial-deafness-hand syndrome (ORPHA:1529, frequent); Waardenburg syndrome type 3 (ORPHA:896, occasional); Waardenburg syndrome type 3 (OMIM:148820)
- PDPN: 1p36 deletion syndrome (ORPHA:1606, very frequent)
- PEX1: Deafness-enamel hypoplasia-nail defects syndrome (ORPHA:3220, occasional)
- PEX6: Deafness-enamel hypoplasia-nail defects syndrome (ORPHA:3220, occasional)
- PIEZO2: Gordon syndrome (OMIM:114300); Gordon syndrome (ORPHA:376, very frequent); Marden-Walker syndrome (ORPHA:2461, frequent)
- POLR3A: Wiedemann-Rautenstrauch syndrome (ORPHA:3455, frequent)
- PRDM16 (PR/SET domain 16): 1p36 deletion syndrome (ORPHA:1606, very frequent)
- PRG4: Camptodactyly-arthropathy-coxa-vara-pericarditis syndrome (ORPHA:2848, very frequent)
- PRKCZ: 1p36 deletion syndrome (ORPHA:1606, very frequent)
- PSMB8: proteasome-associated autoinflammatory syndrome 1 (OMIM:256040)
- RAB23: Carpenter syndrome (ORPHA:65759, occasional)
- RAB3GAP1: Martsolf Syndrome 2 (OMIM:619420, 1/1)
- RAPSN: Fetal akinesia deformation sequence (ORPHA:994, very frequent)
- REL: 2p15p16.1 microdeletion syndrome (ORPHA:261349, frequent)
- RERE: 1p36 deletion syndrome (ORPHA:1606, very frequent)
- RIPPLY2: Autosomal recessive spondylocostal dysostosis (ORPHA:2311, occasional)
- ROR2: Autosomal recessive Robinow syndrome (ORPHA:1507, occasional)
- RTTN: Microcephalic cortical malformations-short stature due to RTTN deficiency (ORPHA:468631, occasional)
- SH3PXD2B (SH3 and PX domains 2B): Frank-Ter Haar syndrome (ORPHA:137834, frequent)
- SHH: Syndactyly type 4 (ORPHA:93405, very frequent)
- SKI: 1p36 deletion syndrome (ORPHA:1606, very frequent); Shprintzen-Goldberg syndrome (ORPHA:2462, frequent)
- SLC18A3 (solute carrier family 18 member A3): Fetal akinesia deformation sequence (ORPHA:994, very frequent)
- SLC26A2: Diastrophic dysplasia (ORPHA:628, frequent)
- SLC29A3: H syndrome (OMIM:602782, 7/7)
- SLC35A2 (solute carrier family 35 member A2): SLC35A2-CDG (ORPHA:356961, very rare)
- SLC35A3: autism spectrum disorder - epilepsy - arthrogryposis syndrome (OMIM:615553, 8/8)
- SLC39A13: Ehlers-Danlos syndrome, spondylodysplastic type, 3 (OMIM:612350)
- SMAD2: Loeys-Dietz syndrome (ORPHA:60030, frequent)
- SMAD3 (SMAD family member 3): Loeys-Dietz syndrome (ORPHA:60030, frequent); Aneurysm-osteoarthritis syndrome (ORPHA:284984, occasional)
- SMARCAD1: Absence of fingerprints-congenital milia syndrome (ORPHA:1658, frequent)
- SMG9: heart and brain malformation syndrome (OMIM:616920, 1/2)
- SPEN: 1p36 deletion syndrome (ORPHA:1606, very frequent)
- SUZ12: Weaver syndrome (ORPHA:3447, frequent)
- TBC1D2B: neurodevelopmental disorder with seizures and gingival overgrowth (OMIM:619323, 2/4)
- TBR1: Developmental delay-language impairment-dopa responsive dystonia-parkinsonism syndrome due to 2q24 microdeletion (ORPHA:1617, very frequent)
- TBX3 (T-box transcription factor 3): Ulnar-mammary syndrome (ORPHA:3138, occasional)
- TBX6: Autosomal recessive spondylocostal dysostosis (ORPHA:2311, occasional)
- TCTN3: Orofaciodigital syndrome type 4 (ORPHA:2753, frequent)
- TDO2: familial hypertryptophanemia (OMIM:600627)
- TGDS: Pierre-Robin sequence-Manzke dysostosis-clinodactyly of the index finger syndrome (ORPHA:1388, occasional)
- TGFB2: Loeys-Dietz syndrome (ORPHA:60030, frequent)
- TGFB3: Loeys-Dietz syndrome (ORPHA:60030, frequent)
- TGFBR1: Loeys-Dietz syndrome (ORPHA:60030, frequent)
- TGFBR2: Loeys-Dietz syndrome (ORPHA:60030, frequent)
- TMEM70: TMEM70-related mitochondrial encephalo-cardio-myopathy (ORPHA:1194, frequent)
- TNNI2: Distal arthrogryposis type 1 (ORPHA:1146, frequent); distal arthrogryposis type 2B1 (OMIM:601680)
- TNNT3: Distal arthrogryposis type 1 (ORPHA:1146, frequent)
- TOR1AIP1: autosomal recessive limb-girdle muscular dystrophy type 2Y (OMIM:617072, 1/2)
- TP53RK: Galloway-Mowat syndrome (ORPHA:2065, occasional)
- TPM2: Distal arthrogryposis type 1 (ORPHA:1146, frequent)
- TPRKB: Galloway-Mowat syndrome (ORPHA:2065, occasional)
- TRPS1: Trichorhinophalangeal syndrome type 1 (ORPHA:77258, frequent)
- TRPV4: Metatropic dysplasia (ORPHA:2635, occasional)
- TUBA1A: Fetal akinesia deformation sequence (ORPHA:994, very frequent)
- TUBB3: fibrosis of extraocular muscles, congenital, 3A, with or without extraocular involvement (OMIM:600638, occasional)
- TWIST2: Ablepharon macrostomia syndrome (ORPHA:920, frequent)
- UBE4B: 1p36 deletion syndrome (ORPHA:1606, very frequent)
- UPF3B: Lujan-Fryns syndrome (ORPHA:776, occasional)
- WDR4: Galloway-Mowat syndrome (ORPHA:2065, occasional)
- WDR73: Galloway-Mowat syndrome (ORPHA:2065, occasional)
- WNT5A: Autosomal dominant Robinow syndrome (ORPHA:3107, occasional)
- WSB2: Luo-Agrawal neurodevelopmental syndrome (OMIM:621552, 1/5)
- XPO1 (exportin 1): 2p15p16.1 microdeletion syndrome (ORPHA:261349, frequent)
- XYLT1 (xylosyltransferase 1): Desbuquois syndrome (ORPHA:1425, very frequent)
- YRDC: Galloway-Mowat syndrome (ORPHA:2065, occasional)
- ZDHHC9: Lujan-Fryns syndrome (ORPHA:776, occasional)
- ZMPSTE24: Restrictive dermopathy (ORPHA:1662, occasional)

Further genes annotated to more specific terms (27):
ADAMTS15, ADAT3, APC2, ARPC4, ASXL3, CAPN3, COL1A1, ERI1, FBXO11, FBXO28, GNPNAT1, KCNK9, KDM5B, MED25, MORC2, NEDD4L, PIGL, PLOD3, POLR3GL, RPL10, SCARF2, SCN4A, SMC1A, SMOC1, TBX2,
TLK2, ZNF407

Identifier: HP:0100490
Synonyms: Camptodactyly of hands; Camptodactyly of proximal interphalangeal joint; Contractures of the proximal interphalangeal joints of the fingers; Flexion contractures of proximal interphalangeal joints; Permanent flexion of the finger; Proximal interphalangeal finger joint contractures
Parent terms: is a Interphalangeal joint contracture of finger; is a Abnormal phalangeal joint morphology of the hand; is a Camptodactyly
Child terms with annotated genes: Camptodactyly of 2nd-5th fingers (2); Bilateral camptodactyly (6); Congenital finger flexion contractures (12); Contracture of the proximal interphalangeal joint of the 5th finger (6); Contracture of the proximal interphalangeal joint of the 4th finger (5); Contracture of the proximal interphalangeal joint of the 3rd finger (7); Contracture of the proximal interphalangeal joint of the 2nd finger (5)
